GO term: positive regulation of kinase activity
Species: Macaca mulatta
Database: Gene Ontology annotations
Description: Any process that activates or increases the frequency, rate or extent of kinase activity, the catalysis of the transfer of a phosphate group, usually from ATP, to a substrate molecule.
Identifier: GO:0033674
Synonyms: up regulation of kinase activity; up-regulation of kinase activity; upregulation of kinase activity
Parent terms: is a positive regulation of phosphorylation; is a positive regulation of catalytic activity; is a regulation of kinase activity
Child terms with annotated genes: positive regulation of protein kinase activity (4)
Aspect: biological process
Evidence codes: IBA biological aspect of ancestor; ISS sequence or structural similarity

Genes annotated directly (2):
- DSTYK (dual serine/threonine and tyrosine protein kinase): involved in, ISS
- TSACC (TSSK6 activating cochaperone): involved in, IBA

Further genes annotated to more specific terms (4):
GAS6, HMGA2, PPIA, LEP
